termination of RNA polymerase I transcription
Homo sapiens, Gene Ontology annotations

A transcription termination process that completes the production of a ribosomal RNA transcript. RNAP I termination requires binding of a terminator protein to specific sequences downstream of the transcription unit.

Identifier: GO:0006363
Synonyms: RNA polymerase I transcription termination; transcription termination from Pol I promoter; transcription termination from RNA polymerase I promoter
Parent terms: is a DNA-templated transcription termination; part of transcription by RNA polymerase I
Aspect: biological process
Evidence codes: IBA biological aspect of ancestor; IDA direct assay; IEA electronic annotation; ISS sequence or structural similarity; NAS non-traceable author statement

Genes annotated directly (15):
- CAVIN1 (caveolae associated protein 1): involved in, IDA PMID:9582279; IBA; IEA
- POLR1A (RNA polymerase I subunit A): involved in, NAS PMID:23150253
- POLR1B (RNA polymerase I subunit B): involved in, NAS PMID:23150253
- POLR1C (RNA polymerase I and III subunit C): involved in, NAS PMID:23150253
- POLR1D (RNA polymerase I and III subunit D): involved in, NAS PMID:23150253
- POLR1E (RNA polymerase I subunit E): involved in, NAS PMID:23150253
- POLR1F (RNA polymerase I subunit F): involved in, NAS PMID:23150253
- POLR1G (RNA polymerase I subunit G): involved in, NAS PMID:23150253
- POLR1H (RNA polymerase I subunit H): involved in, NAS PMID:23150253; IBA
- POLR2E (RNA polymerase II, I and III subunit E): involved in, NAS PMID:23150253
- POLR2F (RNA polymerase II, I and III subunit F): involved in, NAS PMID:23150253
- POLR2H (RNA polymerase II, I and III subunit H): involved in, NAS PMID:23150253
- POLR2K (RNA polymerase II, I and III subunit K): involved in, NAS PMID:23150253
- POLR2L (RNA polymerase II, I and III subunit L): involved in, NAS PMID:23150253
- TTF1 (transcription termination factor 1): involved in, ISS; IBA

Complexes and other annotated entities (1):
- DNA-directed RNA polymerase I complex: involved in, NAS PMID:23150253
